# MP_DECREASED_VASOCONSTRICTION

Organism: Mus musculus
Source: MSigDB 2026.2.Mm, Mammalian Phenotype Ontology

reduced ability to constrict the nonstriated, involuntary muscle tissue of the blood vessels

Members (21):
Cav1 Il10 Apex1 Stk39 Acta2 Or51e1 Ren1 Kcna5 Ncf1 Smtnl1 Arhgef12 P2ry6 Ppp1r14a Atp2b4 Adra1b Arhgap18 Asic2 Fgf2 Myh11 Smtn Adra1a

Exact source: MP:0003026
